Organism: Mus musculus
Source: Enrichr library JASPAR PWM Mouse 2025
Set type: genes with a predicted binding motif of a transcription factor near the promoter
Resource: https://jaspar.elixir.no/

Genes (1837):
Cdh20, Spmip11, Polr1b, Ccdc150, Tma16, LOC107987479, Il2, ALPP, DYNLT2, Zbtb17, Dnah5, Rbm17, Tmem183a, Or1d2, Pip4p1, Pde6c, Secisbp2, Or6a2, CEACAM21, DEFB105B, Foxj3, Ear3, Lypd4, Tango2, SLFN11,
Or51l1, Dhfr, Ier3ip1, Zic3, Trp53rkb, Clasp1, Eps15, Rnf148, Map2k2, Ldb2, Spacdr, Aurkb, Arhgap28, Ppargc1a, Armc12, Lipk, Clrn1, Tie1, Ddx23, Pcdhb5, Mthfd1, Veph1, Igdcc4, Tktl2, PPP1R2C,
Ptger2, Fmo4, CYP4F8, Nanog, Fam161b, OR1A2, LY6S, Sgk3, Fnbp4, Cdc5l, Septin7, Adgrg3, RNF113A, Txnl4a, Rrad, Sorbs2, Mansc4, Wdr44, Arl11, Psmd9, Usp6nl, ZNF345, Bag6, Rnase1, Zbtb10,
Eif2b5, Or56a4, Wdr18, FMC1-LUC7L2, MS4A6A, Ap4b1, Aldh3a1, Zfp57, Zpr1, Sptlc3, OR5H15, Brs3, Paip2b, Slk, Timm13, Echdc1, Lyzl6, Ascc2, Zbtb14, Antxrl, ZNF398, Tpst1, Psca, St8sia4, Ciapin1,
Scamp3, Tbce, Cfap276, Rab2a, OR52E6, Spint4, Erich1, Bbs2, Fkbp6, Smim10l1, Ccl20, Gimap7, Ung, Mogat1, TAS2R40, Rgs21, OR12D3, Ube2d3, Rdh16, DEFB128, Taok3, Hdac9, Mbd4, Or52r1, Tbc1d22a,
Emc7, Ccr9, Slc10a6, Xkr6, Cd38, Meig1, Iqcm, OR5T2, Ptprh, P4ha2, Mmp25, Uty, Sdhaf4, Cst3, Dvl2, Pfkfb4, Cdk8, Tsc22d4, Hltf, Dnajc11, VN1R4, Flna, Fundc2, Cldn10, B3galt1,
Ppp6r2, Adamts13, Hacd4, OR5F1, Or2a5, Mcm4, Gskip, Hspb6, Etnppl, Lsmem1, Tbc1d9, Tcp11l2, Gnpda1, CYP2J2, Slc29a4, Slc39a12, Cbr1, H2ac21, Kdf1, Klhl5, OR2A1, Vapb, Crisp3, Acmsd, Kxd1,
Parn, Rtraf, Asb13, Riok1, Or5d16, OR8U1, Or6c65, Tbrg4, H2ac4, P3r3urf, Klhdc9, Mapkap1, Slc6a20b, OR5BS1, Myo6, Snrnp35, Prdx5, Gid8, Sema3e, S100a9, Slc35f6, Gucy2f, Avpr1a, Lonp1, Tpcn1,
ZNF25, Macc1, Or56b2, PRAMEF7, Slc25a38, Hmgcs2, Mbl2, Rnf17, Dnmt3b, Msantd5, Spcs3, Hook3, Fgg, Tecrl, Kif2c, Insig2, Sspn, Calml3, Mastl, Drosha, Ly6g5c, Rars1, Best3, Ca8, Ankrd13c,
Slitrk6, Polr1d, Nfe2l3, Proser3, Cby3, Or9i1, Sc5d, ST20-MTHFS, Pex26, Or6c6, M1ap, Teddm1a, P2ry14, Nup42, CKMT1B, Mcm3ap, Oosp2, Cd209a, Slc38a3, Tppp2, Spic, Fgfr1op2, Nlrp9b, Zc3h12d, Eif1ax,
Dgat2l6, Polr1a, Ptpmt1, Crebrf, Zfp212, Pcdhga8, Cngb3, Engase, Msmo1, Itch, Iqgap1, OR4C45, OR5K4, Gpr37, Zscan26, Or11h7, Nipsnap3a, Crb1, Cul5, Scgn, Nms, Prkcsh, Mon1a, St8sia3, Fbxl2,
Rcbtb1, Dkc1, Fbxw20, Pcdhga5, Csta1, Zfp516, Svs3a, Fbxo47, CYP3A5, Pde8b, Gbp4, Arhgef12, Ccnb1, Tssk4, Mettl9, Slc19a1, Fam227b, Dars2, Ralgapa1, Paqr5, Hdac10, Rbis, Or2w3, Wasf3, Ptger3,
Galnt18, Tnks2, Rubcn, Baat, Slc46a3, Or3a1, Tspan33, Plb1, OR2AK2, Sult2a1, Tmod3, Cerkl, Atg7, Mmp13, Wfdc9, Gstp1, Ccl27a, Aoc1, OR5L1, Atad1, Pigs, Glipr1l2, Myadm, Angptl3, Tmem270,
Llph, Il22ra2, Camk4, Musk, Pde4d, Zdhhc18, Rin3, OR2AP1, Emg1, SGO2, Bbs9, Nbdy, Cd28, Stx19, Or4q3, TAS2R10, Dppa3, Zpld1, Pmpcb, Ckap5, Blk, Dcaf8, KRTAP10-11, Ly9, Rrs1,
Asah2, Dhrs7, Mrpl44, Cln8, Dusp16, Fyn, ZNF34, Sulf1, Cops2, ZNF444, Mysm1, RBMY1D, Wnt8b, OR11L1, Kcnh1, Or56a3, Pou2af1, Ccdc32, Os9, Usp53, Pex7, Syt13, Ndc80, Tes, Rgs3,
St3gal4, Lipi, Mynn, Tesmin, Mettl4, Pla2g2c, Krt5, RHOXF1, Kctd4, Hoxd4, Rps6ka5, Tas2r139, IGFL4, Anapc4, Or6k6, Ctf1, Tmed4, Tbc1d15, Rtl8c, P2ry6, Zfp146, Synrg, Chchd4, Slfn5, Cnot6l,
Ttc29, OR7E24, Aplnr, Sh2d1b1, Riox2, Chek1, Tcim, Fto, Msantd7, Dusp28, Myg1, Fam3b, Icam4, Ghitm, OR5W2, Uba2, Spata45, KRTAP13-3, Pttg1, Pdcd2l, Pabpc4, Fxyd1, Pcdh17, Atp5if1, Gpr75,
Pfkm, Bin2, Yipf4, Bex4, Alyref, OR10AG1, Tiprl, Coq9, Pcdha9, Mug2, Pcdhb4, RSPH3, OR4A16, CYP2A7, Akap1, Mei4, Or6c1, Ybey, Lair1, OR14A2, Trim5, Tceanc, Minpp1, Tent2, Eno1,
Or4b1, Urm1, Ptch1, Mpzl3, Tank, Or52n2, Smim3, Agtr2, Fpr1, Casd1, Lpar6, Spaca1, Tdrd1, Akr1b10, OR7G3, ZNF724, Cenpl, Ubl4a, Marchf1, Rph3al, Wdpcp, Drd3, Mboat1, Spag4, Dgke,
Rexo1, KHDC1L, Zfp422, Rbks, CLDN34, Npy1r, Msr1, Rttn, Acads, Dhdh, Cep44, Plscr1, ZNF845, Rabl2, Eps8l3, Apol7a, Esr2, Stt3a, Rad23a, Krtap4-1, Foxk1, Spata16, Babam2, Cxcl3, Ripk2,
Pygo2, Or51q1, Upk1b, Best1, Acan, Zswim7, Dnah14, Ifi44l, Bola1, Ccdc88b, Atg12, Plxna2, Or51b4, Mgp, Or4c12, Arfgap1, Pon1, Spam1, Aurka, Asprv1, Ccdc146, Slc9a9, Gpr12, TCL1B, Myct1,
Paqr3, Or2l13, Snrpe, Fam107b, Hydin, Ppm1h, Gimd1, Hnrnpa2b1, Dnmt1, A1cf, ZNF395, Serpina9, Kif18b, Cxcl10, Diaph3, Gsdmc, Slc6a9, Napg, ZNF791, Or10a2, Sema6d, Anxa13, Gsap, Adh7, Dthd1,
Anxa11, Drc11l, Poldip2, Pomk, Fgfr1, Ids, Hif1a, Krt20, PRR23B, Pla2g4c, Senp2, Samd9l, Cwc25, Ndufa2, Pdcl3, Pcp4, SERPINB1, Or5m8, Mrpl45, Cd200r1, Stat1, B4gat1, RNF103-CHMP3, Ppp4r3c1, Ptpru,
Agxt, Oprm1, Tmprss11a, Or8k3, Pom121l2, Tm7sf3, Capn6, Xpot, Spink13, Asb14, Srrt, Prkaa1, SERPINA3, Gm14569, Dnajc19, S1pr5, Whamm, Map3k2, Elob, Rpn1, Actl6b, Ugt1a7c, Vezt, Adck5, Mbd3l1,
Pla2g7, Tmem179b, Ing5, Drc11, Vma12, Celf6, Svip, Tktl1, Ap4s1, Nol7, Synj2bp, Sgpp2, Sirpb1a, Tlr6, Asz1, Irf7, Aim2, Or5k3, Pcca, Efcc1, Cd300c, Rec114, Or8d1, Col3a1, Tomm22,
Mustn1, Itk, Asic5, Ell2, Serpinb6a, Prpsap1, Tmem215, Hbq1a, Sh3bp5l, Myh13, Mgat4c, Pcna, Slc25a31, Lap3, Tlr1, Hrnr, Trpv5, SLCO6A1, Triml2, ZNF205, OR4C46, Wee1, Elk4, Glt6d1, Selenoo,
HCAR3, Tbc1d21, Hcst, Brca2, Pcdha8, Cct6b, St7l, Ing3, Msl3l2, Tead2, OR5T3, Ubd, Polk, Atg4a, Tcf19, Tmem243, Plcxd2, Trpm6, Smlr1, Ugt3a2, Cstpp1, Krtap29-1, Cox20, Map4k5, Cacna1d,
Anxa1, Tgfbrap1, Zscan22, Or4k2, Fam114a2, Fam241b, Cdc42ep3, Tpra1, Mfap3, Cd80, Hoxd3, Or5d14, SIAH1, Irgm1, Cd27, Tarm1, Zfp536, NUTM2F, RASA4B, Rnf122, Fcrl1, Fance, Mtr, Smc4, Ugt2a2,
Psma2, Xcl1, Zfp366, Mgst2, Muc15, Gfral, Ccdc66, OR51V1, Klf17, Bola3, OR7G1, Hoxc12, Suds3, Magix, Or2a14, Slc33a1, Rpf2, Cish, Tagap, Crisp2, Plac8l1, Washc4, Erc1, Slc48a1, Brcc3,
Lrtm3, Tlr2, CES2, Ogfod2, Srms, Cnst, ZNF282, Selenoi, Znhit6, Tmigd1, Ankrd37, Ccdc14, Plekhn1, Pdlim3, CYP4F12, Neurod1, Rarb, Pfdn4, Smyd3, Pcbd1, Ripply3, Lce1m, Myadml2, Rtkn2, Ly6l,
Armc2, Smim17, Myh1, Gzmb, PPP1R2B, Nop10, OR4X2, Krt25, Bpnt1, Tfec, Vps25, Ccdc181, Gcsh, Hsd17b3, Or52n1, Or5an1, Or4k1, Or5d3, Sun5, Mss51, Cplane2, Rpap3, Cd83, Cstf1, Spice1,
Slc24a4, Cops3, Amtn, Pkig, Nlrp1a, Tnk1, Plet1, Rab18, Vsig1, Retnlb, TAS2R14, Med21, Gpr143, Mapre2, H2bc13, Ppp1r11, Exosc9, Smim26, MS4A4E, Ascl4, Tff2, Rnf24, Krt39, Spop, OR5M1,
Commd10, Tmem182, DNAH7, Or1b1, Cimip1, Nkiras1, Nup133, Pcdha2, Bche, Snrnp27, Map9, Myo1e, Lrrc46, Pcdhga11, Rpgrip1l, Ddx11, Sft2d1, Efemp2, Brms1l, Tfb2m, Agpat4, Sec22b, Krtap3-1, Tbxas1, Acp3,
Slc25a36, Bcl2l12, Get1, BTN3A1, Ttc1, Add3, Eri2, Kcns1, Angptl6, Phox2b, Csmd2, Slc10a5, Galnt11, Mapk14, Ppie, Stat4, Pnliprp1, Alkbh8, Gpd2, Mdm4, TCP11X1, Stmp1, Grk5, Cnnm3, E2f7,
Dtwd1, DEFB132, Cenpc1, Hjv, Igf1, Prss2, Pdzd2, SMIM10L2B, H4C15, Krtap3-3, SLCO1A2, Fam229b, Neurod4, Or2a25, Mgmt, Plscr4, Aste1, Bcas3, Mtif2, Kansl1, HLA-DMB, Actr5, Mknk1, Usp48, Gcnt3,
Agbl2, Mfap5, Ldlr, Nup50, Snx11, OR7G2, Kdm5b, Itga9, Rab33b, Ccs, Klhl40, Klrc1, Il18r1, Csrp1, Or10q1, Ndrg2, OR2T7, Ipcef1, Crot, Nmd3, OR56B4, Il1rl2, Eif4e2, Peli1, Mtrf1,
Eif4a3, Prr30, Taf4b, Ppp2cb, Cpa2, Wdr24, Kif27, Lpl, Acot9, DEFB110, Ywhaz, Chchd1, Ppy, Anxa10, RNASE7, Tfdp1, Ldhc, Vps41, Aatf, Akap3, Tlr4, Nbr1, Mpeg1, Caml, MIURF,
Gsdma, Cnot11, Pde1a, Or8u3, Cnot7, Scpppq1, Fyttd1, Scn4b, Awat2, Zfp260, Bend5, Pex6, Eif4e, Erich2, Ccdc198, Mapk10, Ttc19, Impdh2, Mybphl, Il36rn, Ercc5, Ubap2l, Ehbp1, Gk5, Adgrv1,
Cwc22, Cpped1, Or4p4, Gpam, Vars2, Mgat4d, SPIN2B, Akap7, L1cam, Selplg, Or52m1, Or6c76, Tpk1, Or52n4, Snapc2, Rad17, Rnf167, Serpinb9, Gins3, Mmab, Or6c70, Bglap, Fgf13, Ptcd3, Galntl6,
Ddi1, Efcab3, Cox5a, Dhrs1, Mterf1a, Eci2, Nphs2, Or5i1, Trim43b, Syp, Grm1, Or9k2, Rbm7, Or10a3, C3ar1, Vwa3b, Vhl, Ccdc83, Zfp672, Havcr1, Htr2b, Acad9, Atp2c2, Epha7, Plpp3,
Pus10, Evi2b, ZNF189, Cd207, Rab3il1, Cpap, Akt2, Pinx1, Tdg, GPR75-ASB3, Pot1a, Polr3e, Ftcd, Hus1, Armc3, F8a, Ppp3cb, Taf1b, Rbp3, Tspan3, Prex2, TAAR8, Tm4sf20, Dytn, Sparcl1,
Dnajc12, Luzp2, Bdkrb2, Ino80e, Erbb2, Tyrp1, Telo2, Mtcl3, Cct4, Omd, Prkch, Tmprss11d, DCAF4L2, Wls, Pbk, Clrn3, Or2k2, Pcdha4, SFTPA2, Atg2a, Slco1c1, Ugt1a6a, Rbm41, Epgn, Taar9,
Rbbp8nl, Pkd1l3, Lrrn3, Vpreb1a, Selenbp1, Lgr4, Acbd5, Gstm1, Galp, Nkx2-5, Rwdd2b, Pear1, Wwox, Scn3a, OR13F1, Csf3r, Cxcr6, Col5a2, Dck, Ap5m1, Slc35f5, Cd24a, Gtf3c2, Pik3c2g, A1bg,
Pym1, Nanos3, Cdh19, Dlc1, Zfp830, Dysf, Tmc1, Or10z1, Tmem223, Nop9, Eid1, Tmem236, H2bc4, OR5P2, Sp4, Mad2l1bp, Fdx2, Or4d10, SLC22A9, ACSM2B, Ahcy, Pdcl, Bbox1, Or13a1, Leprot,
Prepl, Ccl2, Arhgap9, Tigd2, Mx1, Nsun3, FTL, Rdx, Zfp800, Or10d3, Ppp1r3a, Entpd4, Unc93a, Tmem200c, Txndc2, Srek1ip1, Kcne2, Mief2, Il20, RNASET2, Dcun1d1, Noxred1, Pcdhgb7, Orm2, MZT2B,
Rapgef2, Slc9a7, Slco4c1, Limd1, Clec4n, Rpn2, Itih5, Vgll1, Or4c15, Ctss, Hebp1, Rpl15, Dcun1d4, Zfp217, Slpi, TAS2R13, Cgrrf1, Vps36, Tmem167, Fam32a, Unc93b1, Pbx4, Rgn, Crtam, KRTAP4-5,
OR51T1, Add2, Ang, Slc66a2, Nubp2, Lrr1, Or4f6, Pomt1, Abcb1b, Phex, Or4c11, Gcc1, SERPINB3, Cyp2r1, Clic6, Tmt1a, Rps6ka3, Rbms2, Hypk, Lsm8, Gcnt1, Dram2, Nudt16, Dcaf11, Pcdhga7,
Slc9b1, Enkur, Wdr11, Nek11, Poglut2, Exoc2, Dipk1c, Rbm48, Rrh, Cacng3, Ppfibp1, Ect2, CLCA4, Or6f1, ZNF121, Cylc1, Ube2z, Tmem139, Klkb1, Iqub, Nol9, Cldn25, Adad1, Lactb2, Wdr74,
Hmgxb4, Sos1, Pggt1b, Grhl3, VN1R5, Nop14, Rtca, Magea10, Isca1, Hcar1, Rapgefl1, Kcnu1, FAM9B, Col8a1, Sin3a, Hgd, St18, Gje1, Otud7a, Wdfy1, Ankfn1, Pasd1, Dlx4, Cluh, Or8d4,
Zbtb11, Pigg, Nuak1, Lamtor3, Sh3rf2, Ntn4, Ttc32, Ankrd44, Pnkd, Xiap, Eppin, Asb11, C1qtnf7, Ifi211, Ctla4, Mogat2, Selenow, Pax5, Akap4, Acrv1, Gimap4, Ermap, Casr, Hsd17b1, Hic2,
Ece2, Cdc34, Mtch2, Gper1, Eif4g1, Ube2v2, Jkamp, Znhit3, Tmem268, Pax4, Bcl2l2, Zcchc4, Myb, Rlig1, Aldh8a1, Hsd3b1, Tspan32, Cfap107, Ifnar2, Ccdc47, Syngap1, Fign, Gcg, SSX4B, Tspyl4,
Spmip4, Commd2, OR8H3, Ddx27, Or51f1, Rpl23, Or10j5, MAGEC3, Ift74, Rerg, Acoxl, Cnga4, Lysmd4, Gimap6, Epha3, Mogs, Tnfrsf11b, Ifi44, Vbp1, Inhca, OR4F29, Aadacl4, Ccdc184, Brca1, Or8k1,
Rhbdl2, Or51b6, Pcdhga2, Sbds, Or4n5, Arfgef3, Reck, Banf2, Asb12, Eif3m, Tent5d, Tmem156, Or2y1, Adcy10, Tyw1, Ccdc89, Hirip3, Fam246a, Spag6, Krt222, Als2, Ccdc201, Ccdc70, Tigit, Slc9a4,
Pcdhb9, Sirt4, Entpd7, Gga2, Npy, Ros1, Rpap2, Kcnk13, Mfn1, Stk4, Cdk2ap1, Zfp697, Zscan21, Mstn, Artn, Dclre1b, Fasl, Ccnb3, Grn, Mbip, Rbmxl1, Abca6, Colgalt2, Aasdhppt, Trim7,
Liph, Klk6, Lnx1, Lmln, Derl1, Cep135, Ccr5, Aif1, Kbtbd6, Cnot6, Acod1, Adra1b, Prl, Rbp1, Gatb, Mc2r, Cdh17, Tmbim1, Tmem94, Slc25a11, Rnaseh1, Phldb2, Card6, Fpr2, Myt1,
Macroh2a1, Ermard, Klk1, Lrrc19, Plekhh2, Krr1, Nhlh1, Zfp42, Alg1, Gng11, H2ab2, Ccnt1, H2al3, Bltp3b, Art4, Cd59a, KIR2DL4, Cyfip1, Mtbp, Trappc5, Phtf1, Nanos2, Itgb6, Or10p1, Nlrc4,
Fkbp8, Potefam1, L3mbtl4, Cdh15, Gtf3c5, Ctsf, UTP14C, Socs4, Cog7, Lars1, Chia1, Gbp6, Ccdc15, HBE1, Prkd2, Fbxo8, Ndn, Etv1, LGALS14, Msrb2, Ephx3, Kctd6, Dguok, Acot1, Stxbp4,
Casp2, Tgfb3, Or8b12, Oas1b, Bpifa1, Or52p1, Cacna2d3, Gal3st3, Rbbp9, Or6k2, Phb2, Cacnb2, Klf4, Or8d2, Zfp775, OR4C16, Rexo5, Pax9, Rnf26, Iba57, Pef1, Tfap4, Cyp8b1, Rgs18, Cdc7,
Fgl2, Cimip6, Pex14, Pcsk5, Cldn8, Slc2a9, Mrpl32, Arid5b, Loxl2, Atp6v0d2, Mageb18, Hspa14, Or2d2, Pcdhga9, Uxt, Osbpl2, Zc2hc1a, Cct8, Cept1, Wdr43, Mrgprx1, Gtf3c6, Gpr87, Ppt1, Slc34a2,
CLEC4C, Dmac1, Ttf2, Tti2, Accsl, Ccr1, Kcna4, Rsrp1, Kcnh8, Synpo2, Mosmo, Mrpl50, Fcer2a, Cul4b, Pglyrp3, Il9, Tmem219, Or52a5, Diras2, Errfi1, Dpysl3, Pnldc1, Cnn1, FPGT-TNNI3K, Glb1l2,
Epsti1, Ebag9, Nom1, Or10ad1, Smim43, Kmo, Phf11, Catsperg2, Parp11, Mfap4, A3galt2, P2ry13, Pard3, ZNF780A, Nme6, Atg16l2, Bcl2a1a, Mrpl13, Ppp2r2d, Cd300lf, A4gnt, Ptprb, Grk4, Ext1, Dut,
Fhl2, Fsbp, Clec10a, Tgm3, Adra1a, Serinc3, Chga, Ecm2, Hand2, Usp25, Mab21l1, Coq6, Depdc1a, Fam174a, Sppl2c, Gdf10, Dpep2, Pgf, Dnajc5g, Rfx5, Itfg2, Nlrp4e, Bdp1, Drc12, Fgf9,
Cemip, OR8G5, Wars2, Amotl1, Slc1a4, Atg4c, Pbld1, Psmd12, Rcan1, Mrpl34, Lcmt1, Hopx, Plppr5, Slc29a1, Pih1d2, Larp7, Cd96, Sash3, Tbrg1, Mpv17, Usp44, Srp72, Ccdc116, Slc11a1, Nox1,
Chchd6, Saa4, Gcn1, Ldoc1, Dennd2a, Tmem81, Ptprq, Ccn2, OR10H2, Cetn3, Dimt1, Mageb16, Syce2, Rsbn1l, Myo7b, Zxdc, Magt1, Slc24a1, Rpl29, Gnat3, Slc26a8, Tdrd9, Fam234b, Pkib, Dido1,
Rubcnl, Srl, Cmc4, Pemt, Rora, ISOC2, Trpv2, Or51e2, Plaat3, Ryk, Nutf2, Trim28, Zkscan4, C1qtnf1, Tgds, Plppr3, Jmjd1c, Abca2, Bmp5, Ift80, OR5AC2, Ca5b, Dapp1, Or8a1, Rep15,
Zg16, Rbbp5, Ppm1f, Myh7, Ccdc42, Mpg, OR2L8, Tmem91, Nr1h4, Slc12a9, Sfswap, Mmp12, Tas2r146-ps1, Nnt, Prox1, Or1n1, Cpa4, Lama4, Rsbn1, Spag5, Snx9, Dennd10, Extl3, Tmem255b, Slc45a1,
Dmac2, Slc25a17, Grin3b, Selenot, Faim, Lrrtm3, Or4k15, Supt3, Galnt5, DEFB107A, Gp2, Sowahc, Trap1, Or2ag2, Gjd4, Ifna7, Pth2r, OR7A17, Defa6, Psmc4, Hacl2, Anks4b, Ercc3, Lrrd1, Ankrd40,
Bhmt, Baiap2, Cfap206, Fbxl19, Actrt3, OR8K5, Cep112, Mtfr2, Echdc3, Sh2d6, ANXA8L1, Psen1, Lpin3, H1f8, Nras, Otor, OR10G2, Tshb, Cripto, Arhgap29, Med6, SLC60A2, Suclg1, Tmf1, Cd36,
Dkk4, Glipr1l1, Fabp6, Acrbp, Copb2, Cops6, Fancl, Or4f15, Kif4-ps, Rnase6, Npb, Or2h1, Maml3, Havcr2, Tcaim, Rag2, Tmem212, Ctso, Pzp2, Otos, Slc35b1, Cpvl, Usp9y, Pdss1, ATP5MGL,
Dcn, Trpc5os, SULT1C4, Vat1l, OR2T5, Slc12a6, Rsad2, Mapk1ip1l, Xrcc4, Smim31, OR7D4, Tmem247, Ints6l, Clec2d, Or2t1, Csmd1, Ndufs7, Olig3, Jtb, Rapgef5, OR5P3, Rxfp1, Pfkfb2, Hoga1, Cox11,
Avl9, Srpx, Tgm5, Sema3c, Spmap2l, Sdhd, KRTAP4-3, KRT6C, Sycp3, Serpina1f, Or4f17, Dtd2, Socs6, Neil3, Rnf7, Gabarapl1, Ugcg, Vps33b, Or4s2, Prr5l, Ist1, SPATA31F1, ZNF429, Mthfd2, Tnrc6b,
Taf9, Chst13, Msh3, Dele1, Rassf4, Rin2, Nlrp12, Cdr2l, Or8b3, Ccdc154, Dpep2nb, Ppp2r1b, Exosc4, Mob1b, Akr1d1, Adam7, Pcdha1, Ces1g, Cdhr3, Sfrp4, Slc4a4, Cul1, Ehd1, Serpinf2, Tent4b, Creb3l3,
Bcl2l14, Prr32, Septin10, Pnpo, Il7r, Klrb1, Tnmd, Adam20, Pla2g4a, Znf83, Mmp3, Acbd6, Rtn2, Or5b3, Nat8, Coq5, Tmx3, Rem1, Ube3c, Ddi2, OR2AJ1, Dym, Gng10, Nudt11, Or9g4,
OR14C36, Cox7a1, Prps1l1, Vstm2a, Scml4, Cd1d1, Mtmr14, Mefv, Tspan6, Scoc, SLFN12L

Gene list: FOXF1
